Organism: Homo sapiens
Source: DisGeNET, all sources
Class: Disease or Syndrome

Score below 0.1, mostly text-mined (14):
- FOXC1 (forkhead box C1)
- MYOC (myocilin)
- CYP1B1 (cytochrome P450 family 1 subfamily B member 1)
- RPS19 (ribosomal protein S19)
- AP2B1 (adaptor related protein complex 2 subunit beta 1)
- COL1A1 (collagen type I alpha 1 chain)
- FOXC2 (forkhead box C2)
- PAX6 (paired box 6)
- PITX2 (paired like homeodomain 2)
- SBF1 (SET binding factor 1)
- TFAP2B (transcription factor AP-2 beta)
- MTMR2 (myotubularin related protein 2)
- OPTN (optineurin)
- SBF2 (SET binding factor 2)

Disease: Early-Onset Glaucoma
UMLS: C3711383
